Organism: Mus musculus
Source: miEAA, GO Annotations indirect mature

microRNAs (5):
- mmu-miR-124-3p
- mmu-miR-150-5p
- mmu-miR-203-3p
- mmu-miR-31-5p
- mmu-miR-489-3p

microRNA set: Toll binding (GO:0005121)
